Organism: Candida albicans SC5314
Source: Candida Genome Database phenotype annotations

Genes whose perturbation gives this phenotype (1):
- MCP1: null, homozygous diploid, classical genetics PMID:33633712

Phenotype: mitophagy: decreased
A form of autophagy selective for mitochondria that occurs in response to starvation, damage or during a shift in environmental conditions. The process can be further subdivided into micromitophagy, the engulfment of a cluster of mitochondria at the vacuole surface, and macromitophagy, the sequestration of individual mitochondria by a double-membrane vesicle, followed by fusion with the vacuole.
